CDC45 (Homo sapiens): relations recorded in curated interaction databases

CDC45 interacts with AAR2 (BioGRID) [PMID 28561026]; ACTR1A (BioGRID) [PMID 26344197]; ADGRG2 (HPRD) [PMID 15174051]; ADRA1B (HPRD) [PMID 15174051]; AGA (HPRD) [PMID 15174051]; AHSG (HPRD) [PMID 15174051]; ALB (IntAct/BioGRID/HPRD) [PMID 15174051]; AMPD3 (HPRD) [PMID 15174051]; AP1M1 (HPRD) [PMID 15174051]; AP4E1 (HPRD) [PMID 15174051]; APOA1 (HPRD) [PMID 15174051]; APOA2 (HPRD) [PMID 15174051]; APOA4 (HPRD) [PMID 15174051]; APOC1 (HPRD) [PMID 15174051]; APOC2 (HPRD) [PMID 15174051]; APOC3 (HPRD) [PMID 15174051]; APOE (HPRD) [PMID 15174051]; ARID1B (BioGRID) [PMID 33961781]; ARSA (BioGRID) [PMID 33961781]; ATM (HPRD) [PMID 15174051]; B2M (IntAct) [PMID 28169297]; BBC3 (HPRD) [PMID 15174051]; BCL7B (BioGRID) [PMID 33961781]; BLK (BioGRID) [PMID 33961781]; BRCA2 (IntAct/BioGRID) [PMID 22293751].
CDC45 interacts with BRD4 (BioGRID) [PMID 32416067]; BSG (BioGRID) [PMID 33961781]; C9orf78 (BioGRID) [PMID 35241646]; CABLES1 (HPRD) [PMID 15174051]; CACNG4 (BioGRID) [PMID 33961781]; CAMK1G (IntAct/BioGRID) [PMID 21988832]; CAMTA1 (HPRD) [PMID 15174051]; CCL2 (BioGRID) [PMID 21383955]; CCNF (BioGRID) [PMID 33729478, 36114006]; CD79A (BioGRID) [PMID 33961781]; CD79B (BioGRID) [PMID 33961781]; CDCP1 (HPRD) [PMID 15174051]; CDK2 (BioGRID) [PMID 15753125]; CDK4 (HPRD) [PMID 15232106]; CDK7 (BioGRID) [PMID 36042349]; CDKN1A (BIND/IntAct/BioGRID/HPRD) [PMID 15232106, 25241761]; CDKN2A (BIND/IntAct/BioGRID/HPRD) [PMID 15232106]; CEP44 (HPRD) [PMID 15174051]; CEP55 (IntAct/BioGRID) [PMID 25416956, 31515488, 32296183]; CFB (HPRD) [PMID 15174051]; CFD (HPRD) [PMID 15174051]; CFH (HPRD) [PMID 15174051]; CHEK1 (BioGRID) [PMID 25049228]; CHKB (HPRD) [PMID 15174051]; CIAO1 (IntAct) [PMID 17353931].
CDC45 interacts with CLCA2 (HPRD) [PMID 15174051]; CLPP (BioGRID) [PMID 32628020]; CLSPN (IntAct/BioGRID) [PMID 21478680, 23910567, 33961781]; CNOT1 (HPRD) [PMID 15174051]; CRB1 (HPRD) [PMID 15174051]; CROT (HPRD) [PMID 15174051]; CSK (BioGRID) [PMID 14625311]; CST3 (HPRD) [PMID 15174051]; CTDP1 (IntAct/BioGRID) [PMID 31240132]; CTSL (HPRD) [PMID 15174051]; CUL3 (IntAct/BioGRID) [PMID 21145461, 35563538]; DCAF15 (BioGRID) [PMID 31452512]; DCD (HPRD) [PMID 15174051]; DDIT4L (IntAct) [PMID 32296183]; DERL1 (HPRD) [PMID 15174051]; DGKG (HPRD) [PMID 15174051]; DICER1 (HPRD) [PMID 15174051]; DMD (HPRD) [PMID 15174051]; DNAJA2 (BioGRID) [PMID 33961781]; DONSON (IntAct) [PMID 32769987]; DTD1 (BioGRID) [PMID 20065034]; DUSP10 (BioGRID) [PMID 28675297]; DUSP7 (BioGRID) [PMID 28675297]; EGLN3 (BioGRID) [PMID 26972000]; ESCO2 (BioGRID) [PMID 30100344].
CDC45 interacts with EXD2 (BioGRID) [PMID 32877691]; F2 (HPRD) [PMID 15174051]; F7 (HPRD) [PMID 15174051]; FAM174A (BioGRID) [PMID 33961781]; FANCM (IntAct) [PMID 32769987]; FBXO6 (BioGRID) [PMID 22268729]; FDFT1 (BioGRID) [PMID 33961781]; FGA (HPRD) [PMID 15174051]; FN1 (HPRD) [PMID 15174051]; GABBR1 (HPRD) [PMID 15174051]; GARIN5B (HPRD) [PMID 15174051]; GCN1 (HPRD) [PMID 15174051]; GFAP (HPRD) [PMID 15174051]; GINS1 (IntAct/BioGRID) [PMID 32769987, 33961781]; GINS2 (BioGRID) [PMID 23364835, 33961781]; GINS3 (BioGRID) [PMID 23364835, 33961781]; GINS4 (IntAct/DIP/BioGRID) [PMID 19805216, 22374673, 23364835, 33961781, 34195792]; GJC2 (HPRD) [PMID 15174051]; GPIHBP1 (BioGRID) [PMID 33961781]; GPR182 (BioGRID) [PMID 33961781]; GRAP2 (HPRD) [PMID 15174051]; GSN (HPRD) [PMID 15174051]; H3C1 (BioGRID) [PMID 20818375]; H3C10 (BioGRID) [PMID 20818375]; H3C11 (BioGRID) [PMID 20818375].
CDC45 interacts with H3C12 (BioGRID) [PMID 20818375]; H3C2 (BioGRID) [PMID 20818375]; H3C3 (BioGRID) [PMID 20818375]; H3C4 (BioGRID) [PMID 20818375]; H3C6 (BioGRID) [PMID 20818375]; H3C7 (BioGRID) [PMID 20818375]; H3C8 (BioGRID) [PMID 20818375]; HIF1AN (BioGRID) [PMID 26972000]; HLA-B (BioGRID) [PMID 33961781]; HNF1A (BIND) [PMID 14988562]; HNF4A (BIND) [PMID 14988562]; HP (HPRD) [PMID 15174051]; HPX (HPRD) [PMID 15174051]; HSPA5 (BioGRID) [PMID 36042349]; IGDCC4 (HPRD) [PMID 15174051]; IGHG1 (HPRD) [PMID 15174051]; IGKC (HPRD) [PMID 15174051]; ITGA2 (HPRD) [PMID 15174051]; ITGB5 (HPRD) [PMID 15174051]; ITIH1 (HPRD) [PMID 15174051]; JARID2 (HPRD) [PMID 15174051]; KCNMA1 (HPRD) [PMID 15174051]; KDF1 (BioGRID) [PMID 32239614]; KLK3 (HPRD) [PMID 15174051]; KLRB1 (BioGRID) [PMID 33961781].
CDC45 interacts with KLRD1 (BioGRID) [PMID 33961781]; KRT1 (HPRD) [PMID 15174051]; KRT10 (HPRD) [PMID 15174051]; KRT13 (HPRD) [PMID 15174051]; KRT14 (HPRD) [PMID 15174051]; KRT16 (HPRD) [PMID 15174051]; KRT5 (HPRD) [PMID 15174051]; KRT6A (HPRD) [PMID 15174051]; KRT6B (HPRD) [PMID 15174051]; KRT9 (HPRD) [PMID 15174051]; L3MBTL1 (IntAct/DIP/BioGRID) [PMID 21149733]; LAMP3 (BioGRID) [PMID 33961781]; LAT (HPRD) [PMID 15174051]; LCK (BioGRID) [PMID 14625311]; LDB3 (HPRD) [PMID 15174051]; LRRC25 (BioGRID) [PMID 33961781]; LRRK2 (IntAct) [PMID 31046837]; LYPD5 (BioGRID) [PMID 33961781]; MAGEA9 (BioGRID) [PMID 33961781]; MAGEA9B (BioGRID) [PMID 33961781]; MAPK3 (BioGRID) [PMID 14625311]; MCM10 (BIND/IntAct/BioGRID/HPRD) [PMID 15232106]; MCM2 (IntAct/DIP/BioGRID) [PMID 19805216, 21149733, 22374673, 23364835, 26167883, 30392930]; MCM3 (DIP/BioGRID/HPRD) [PMID 12614612, 21149733, 23364835, 26167883, 27621311]; MCM4 (DIP/BioGRID) [PMID 16902406, 21149733, 23364835].
CDC45 interacts with MCM5 (DIP/BioGRID) [PMID 21149733, 23364835]; MCM6 (IntAct/DIP/BioGRID) [PMID 12614612, 19805216, 21149733, 23364835]; MCM7 (DIP/BioGRID/HPRD) [PMID 10518787, 12614612, 16912045, 21149733, 23364835]; MELTF (BioGRID) [PMID 33961781]; MGARP (BioGRID) [PMID 33961781]; MIA2 (HPRD) [PMID 15174051]; MTMR4 (BioGRID) [PMID 33961781]; MYC (BioGRID) [PMID 29467282]; MYL4 (HPRD) [PMID 15174051]; NACC1 (BioGRID) [PMID 33961781]; NCK2 (BioGRID) [PMID 33961781]; NCOA3 (HPRD) [PMID 15174051]; NLRC4 (HPRD) [PMID 15174051]; NPHS1 (HPRD) [PMID 15174051]; NTRK1 (BioGRID) [PMID 25921289]; OBSL1 (HPRD) [PMID 15174051]; OR2T6 (HPRD) [PMID 15174051]; OR3A2 (HPRD) [PMID 15174051]; OR8D2 (HPRD) [PMID 15174051]; ORC1 (BioGRID) [PMID 12614612]; ORC2 (BioGRID/HPRD) [PMID 9660782, 12614612]; ORC3 (BIND/IntAct/BioGRID/HPRD) [PMID 15232106]; ORC5 (BIND/IntAct/BioGRID/HPRD) [PMID 15232106]; ORC6 (BioGRID) [PMID 12614612]; PALB2 (HPRD) [PMID 15174051].
CDC45 interacts with PCDH1 (HPRD) [PMID 15174051]; PCED1B (HPRD) [PMID 15174051]; PCNA (DIP/BioGRID) [PMID 21149733, 26344197]; PDE4B (HPRD) [PMID 15174051]; PDS5B (IntAct/BioGRID) [PMID 22293751]; PDZRN4 (HPRD) [PMID 15174051]; PEG3 (HPRD) [PMID 15174051]; PER1 (BioGRID) [PMID 33961781]; PF4V1 (HPRD) [PMID 15174051]; PHB1 (BioGRID) [PMID 27025967]; PLA2G4F (HPRD) [PMID 15174051]; PLAG1 (HPRD) [PMID 15174051]; PLEKHA4 (BioGRID) [PMID 31091453]; POLA1 (BioGRID/HPRD) [PMID 10518787]; POLD1 (IntAct) [PMID 23910567]; POU6F2 (HPRD) [PMID 15174051]; PPBP (HPRD) [PMID 15174051]; PPP4C (IntAct) [PMID 17353931]; PRG4 (HPRD) [PMID 15174051]; PRKN (BioGRID) [PMID 35256949]; PRSS3 (HPRD) [PMID 15174051]; QTRT2 (HPRD) [PMID 15174051]; RAB4B (IntAct/BioGRID) [PMID 32296183]; RAMP3 (BioGRID) [PMID 33961781]; RANBP2 (HPRD) [PMID 15174051].
CDC45 interacts with RANBP3 (HPRD) [PMID 15174051]; RECQL4 (BioGRID) [PMID 19696745, 29229926]; RESF1 (HPRD) [PMID 15174051]; RFC1 (BioGRID) [PMID 26344197]; RIN3 (BioGRID) [PMID 32552912]; RLF (HPRD) [PMID 15174051]; RPA2 (IntAct/BioGRID) [PMID 20679368, 23364835, 23910567]; RPS6KA1 (BioGRID) [PMID 31678930]; RPS6KB2 (BioGRID) [PMID 25324306]; RYR2 (HPRD) [PMID 15174051]; S100A2 (BioGRID) [PMID 33961781]; S100B (BioGRID) [PMID 33961781]; SACS (HPRD) [PMID 15174051]; SCAF1 (HPRD) [PMID 15174051]; SCN5A (HPRD) [PMID 15174051]; SEC61B (HPRD) [PMID 15174051]; SEMA6C (HPRD) [PMID 15174051]; SERPING1 (HPRD) [PMID 15174051]; SETX (HPRD) [PMID 15174051]; SGO2 (HPRD) [PMID 15174051]; SH3BP5 (HPRD) [PMID 15174051]; SHLD2 (BioGRID) [PMID 30154076]; SINHCAF (BioGRID) [PMID 22865885]; SLA2 (HPRD) [PMID 15174051]; SLC1A5 (HPRD) [PMID 15174051].
CDC45 interacts with SLC25A13 (HPRD) [PMID 15174051]; SLC9A8 (HPRD) [PMID 15174051]; SOHLH1 (BioGRID) [PMID 33961781]; SORBS3 (HPRD) [PMID 15174051]; SPAST (HPRD) [PMID 15174051]; SPATA31A7 (HPRD) [PMID 15174051]; SPRTN (BioGRID) [PMID 33567341]; SQSTM1 (IntAct) [PMID 20562859]; ST13 (HPRD) [PMID 15174051]; STAU1 (BioGRID) [PMID 30948266]; THRAP3 (HPRD) [PMID 15174051]; THTPA (BioGRID) [PMID 33961781]; TIAM1 (HPRD) [PMID 15174051]; TIMELESS (BioGRID) [PMID 33961781]; TIPIN (BioGRID) [PMID 33961781]; TLN2 (HPRD) [PMID 15174051]; TMEM115 (HPRD) [PMID 15174051]; TOPBP1 (IntAct/BioGRID) [PMID 17887956, 20065034, 23364835]; TRAPPC11 (HPRD) [PMID 15174051]; TRAPPC3 (IntAct/BioGRID) [PMID 21988832]; TSC22D1 (IntAct/HPRD) [PMID 15174051, 17353931]; TSC22D4 (BioGRID) [PMID 33961781]; TTN (HPRD) [PMID 15174051]; TTPAL (HPRD) [PMID 15174051]; TTR (HPRD) [PMID 15174051].
CDC45 interacts with TYROBP (BioGRID) [PMID 33961781]; UBC (BioGRID) [PMID 28190767]; WDHD1 (BioGRID) [PMID 23364835]; ZNF232 (HPRD) [PMID 15174051]; ZNF292 (HPRD) [PMID 15174051]; ZRANB1 (IntAct/BioGRID) [PMID 32296183].